hlh-27 (BHLH domain-containing protein) (part 2 of 2)
Caenorhabditis elegans, TF2DNA, genes with a predicted binding site upstream

Predicted targets, continued:
emb-1 rsa-2 lon-1 tmyb-1 K03B4.2 puf-12 memo-1 W04B5.3 col-75 ZK666.1 clec-4 rpc-25 orai-1 T09A5.14 zeel-1 W06G6.15 crml-1 F52D2.12 pacl-1 mrps-2 K05C4.3 F36D1.8 clpr-3 F36A4.3 srh-243
osta-2 T06A4.1 F49C5.9 cut-4 txt-9 K02F6.4 srh-42 smcl-1 trt-1 ZC434.10 lys-8 akap-17A F25E2.3 col-109 ZK418.13 srt-1 dpy-22 smg-7 C47F8.5 hpo-9 cap-1 F21G4.3 irg-8 F48E8.4 gcl-1
bmk-1 snx-14 B0511.2 F53F4.1 T07C4.3 F55E10.5 C52A11.5 sdz-27 K11G9.5 C31E10.4 K03D3.14 Y65B4BL.1 F14F9.8 lgc-46 vhp-1 poml-3 hif-1 sre-16 nadk-1 srb-16 T08D2.8 mcm-3AP vha-3 mans-3 C09B8.3
rgs-7 spe-29 F19G12.3 sra-12 sri-5 nhr-210 nlp-6 F02D8.9 W09C3.7 fbxa-56 ZC334.7 T02H6.8 K12H6.8 chst-1 F28B3.10 pigo-1 F55D12.1 srb-7 R53.8 sdz-34 inpp-4B Y116A8C.10 sri-13 Y54E5B.2 srlf-37
let-607 crt-1 cutl-13 C36H8.1 smrd-1 srdf-2.1 rml-3 F17E9.4 coa-5 clc-24 stc-1 col-154 srbc-70 rnp-8 F36A4.1 C24A3.9 srx-74 ZC21.6 lact-3 nspe-7 C29F5.1 nssp-21 C10A4.6 cblc-1 srg-7
ulp-3 srh-109 C11E4.8 T16G12.4 sys-1 B0511.12 prx-14 txt-17 T03F6.4 C09E7.8 cku-70 R07B7.9 F56B3.4 kin-2 srh-138 crn-6 mdt-9 C33G8.2 T06D10.3 irg-3 arrd-27 K10H10.7 cld-1 nspe-4 C09G1.2
C17E4.10 C33B4.4 fbxc-55 grl-27 Y37H2A.12 ints-8 T02H6.9 srz-97 glb-11 wdr-48 abt-2 nol-53 ZK783.3 nhr-87 str-25 cpz-2 cox-4 Y52B11A.20 golg-2 Y51B9A.6 pqn-63 mbk-1 nssp-78 F26D2.16 srab-17
nduf-2.2 dkc-1 clp-4 tgn-38 clec-257 elt-6 ptp-1 C45G9.2 K09G1.3 hphd-1 C25H3.3 W09C3.8 tbx-37 alh-7 F23C8.1 srp-2 grl-23 F21D9.2 T26E3.7 R10E8.5 flp-32 btb-8 fbxa-152 mup-2 21ur-14652
lgc-13 C16A11.4 sucl-2 Y43F8C.15 T28F12.1 unc-37 vit-2 dhs-18 ced-4 F35H8.2 tomm-70 hum-6 F14H3.5 B0024.15 M110.10 bgal-1 clec-208 cus-2 nhr-206 msp-78 srx-128 mab-21 kin-29 F23B12.1 lir-2
dhp-1 Y71F9AL.2 str-60 tag-65 cdh-9 Y59A8B.26 moa-2 rsp-3 hsr-9 svct-1 ZK809.5 spe-41 F02E9.7 C46F2.1 hpo-29 T20F5.7 C36E8.6 dph-5 M03C11.1 nmy-1 T27E9.6 F32D8.4 H10D18.1 M106.3 Y19D10A.11
srd-17 srj-54 daf-1 srh-134 math-34 delm-1 ocam-1 ZK1240.11 F21C3.6 H01M10.1 prp-31 Y50E8A.10 eef-1A.2 fil-2 T14G8.3 mrps-34 rike-1 tcl-2 glrx-22 T28C6.11 cpg-2 Y45F3A.8 F46A9.2 pho-13 zer-1
T05C1.2 his-33 F46C5.10 zyg-1 vha-8 ttm-1 C04E7.4 str-74 tbx-34 C54G10.1 srg-41 pei-2 dagl-2 F36D1.4 gba-1 E02C12.12 rfip-1 rho-1 T14G10.8 nssp-61 T24E12.12 Y37E11AL.2 C34D4.10 lgc-4 nhr-32
fcho-1 glc-1 chat-1 oac-39 mrpl-48 C49A9.10 Y61A9LA.10 T25B9.4 tbb-6 ndnf-1 best-10 Y42A5A.1 W02F12.8 ppm-1.G sld-5 Y40H7A.9 F08F8.10 hip-1 pals-10 sar-1 nhr-34 F47D12.9 cct-7 gphr-2 F16B4.4
nmad-1 C13A2.2 Y41D4A.4 Y82E9BR.1 M01B2.12 C04G2.5 C27C7.7 mec-18 T07D3.6 pmlr-1 lgc-5 lin-36 trap-3 sec-15 rpap-2 spig-5 spi-3 rbm-5 srz-95 K09C6.9 Y54G2A.50 D1005.5 Y41E3.8 T04F3.3 rbm-3.2
F17E9.5 odc-1 W01A11.7 T19C3.6 Y50C1A.2 gmd-2 F11A10.5 ZK262.4 btb-11 C41D11.3 col-166 F56B6.6 gtf-2H4 sdz-5 dpm-3 pgl-3 Y57G11C.18 sur-6 Y54F10AL.1 gld-3 W02H5.8 srh-170 C25F9.13 C07B5.6 algn-14
F09C6.16 fbxa-75 R02F2.1 gfrl-1 dhhc-3 C09H10.5 fbxa-53 C06E1.7 fbxa-220 ssp-34 srbc-59 sma-5 F23C8.3 C35A11.4 pfk-1.1 pugs-11 Y59E9AR.1 C05D10.4 Y40B10A.9 nlp-45 fipr-9 ZK1307.7 F56A4.10 F56H11.2 plpp-1.1
srh-56 irld-9 memi-3 C10G11.6 T26E3.6 F36F2.2 nrf-6 K11D12.11 nspg-9 srv-4 tsen-2 pas-4 Y54G2A.10 C44B7.11 str-55 tost-1 algn-5 irld-39 octr-1 ZK930.5 F38A1.11 T25D1.2 K03A11.1 srw-102 btb-19
srx-9 F20A1.2 B0001.7 cest-4 usp28 F33D11.7 teg-4 Y106G6H.13 Y105C5A.22 Y39B6A.34 cla-1 ttr-35 H35N09.2 Y39A1A.21 Y46G5A.29 sma-10 vem-1 srbc-15 R03H10.7 fbxa-91 Y54G2A.73 lipl-5 eak-7 srb-11 tmc-2
mps-1 B0524.6 srx-84 nhr-195 F36H9.7 pqn-70 spgt-1 ceh-38 best-18 F42H10.6 wac-1.1 W04B5.5 clec-114 srh-185 Y37D8A.16 slc-30A5 wht-8 bus-5 ceh-99 F21H12.3 lin-9 T22B3.3 aagr-1 eat-5 pro-2
srh-237 arx-6 C53H9.2 mod-1 C48B4.10 ZK622.4 T01H3.3 pifk-1A timm-23 K07A1.1 fbxb-105 hsd-3 abf-6 rme-2 F53G2.2 F43E2.9 sri-29 gtnt-20 slc-25A21 col-51 gtnt-41 nsf-1 C07E3.9 F22F7.2 F46H5.4
acr-8 orc-4 T18D3.9 F38A1.13 C54E10.10 slc-17.2 F28F5.6 zip-1 bcs-1 Y49E10.4 ZK675.4 K09E2.1 Y57G11C.20 hsf-1 dct-14 F25D1.8 dop-5 Y71A12B.8 VZK822L.2 F49F1.14 C56G2.4 R13H7.2 F13B6.1 gad-1 nhr-44
srw-76 F53B2.5 srt-30 F48C1.8 meg-2 srx-6 unc-87 R107.9 C34D10.1 F19G12.11 Y7A5A.13 Y64H9A.1 ikke-1 hrpa-2 tiam-1 T24C4.5 C23G10.11 K08C9.7 Y37H2C.4 brd-1 Y82E9BR.3 clec-179 T27A10.6 F01D5.8 F58G11.4
Y56A3A.31 ZC132.2 fah-1 col-101 lrpc-1 col-76 ZC513.2 ZK813.6 Y55F3BR.6 C35B8.3 srh-186 srh-211 K10C9.9 mom-4 ZC239.3 T10B5.8 K02E7.7 prhg-1 C38C3.3 Y116A8C.43 pnpt-1 hpo-37 F40G9.12 R05D7.3 ula-1
ZK593.9 F13A7.1 fbxa-52 nep-11 arrd-14 F53F4.11 lurp-4 mam-4 nhr-137 srab-14 srg-58 str-183 dkf-1 W09B6.4 21ur-12634 F54D5.2 cpg-23 W02F12.2 C53A3.3 T03G6.3 unc-103 scl-3 C04C3.4 Y22D7AL.11 srg-9
H28G03.2 Y52B11A.8 pax-3 ida-1 C02B8.7 C03A7.13 Y45F10B.9 F44E5.4 prx-13 nhr-57 tat-6 F49E8.6 Y37D8A.6 C54E10.3 capg-1 Y45G12C.3 Y73B6A.1 F01G10.6 F36D3.4 str-220 Y57G11C.1130 srw-71 madd-3 unc-18 F59A7.11
T20H9.6 F42F12.14 pepm-1 F45G2.8 F07E5.8 rpn-2 Y51F10.3 hlh-15 rme-4 T05F1.2 F45E10.2 smcr-8 prel-3 Y54G2A.44 fipr-10 vang-1 F11C7.2 M03C11.6 Y80D4G.1 ZK1037.6 Y32F6B.1 R04B5.5 nlp-34 fip-2 dsl-1
Y73B6BL.45 enu-3.5 C03B1.13 gst-41 K09C4.5 daf-7 C53H9.3 cest-5.1 nhr-23 mut-14 C54D10.9 cky-1 fbxb-107 skih-2 spp-4 M117.3 spp-29 nrde-2 lips-16 F56D5.3 elli-1 wdfy-3 sre-27 K09E4.4 cyk-1
nxf-2 Y37F4.8 sdz-28 mxl-3 ztf-6 ZK1320.11 eaf-1 fipr-5 nuaf-7 B0478.3 R119.1 intk-1 F35C11.7 fbxc-15 T27E4.5 rnh-1.3 W03D8.5 T01G1.4 C50B8.6 ZK829.9 cnc-7 ubc-6 Y54E2A.5 F23D12.1 K01A6.7
C17B7.4 C55C2.4 ins-22 nhr-61 srx-76 panl-2 E04A4.3 dyb-1 thoc-1 Y39G10AR.32 nep-8 ZC449.7 spd-2 R06F6.8 nlp-22 Y38A10A.7 gut-2 R03G8.3 rps-19 str-2 duo-2 K10F12.6 Y110A2AL.2 unc-63 jmjd-3.2
ceh-20 srh-304 C04F5.8 M28.4 C08F8.3 ZK938.3 lat-1 rplp-2.2 str-224 nmat-1 spe-38 rps-17 nhr-172 K08C9.5 E02H4.4 T20D4.9 sre-45 F39G3.3 F59A7.12 D1005.2 Y34D9A.3 C04A11.1 srt-40 F48F7.5 vha-4
mdt-29 gad-2 Y66A7A.4 col-180 Y6E2A.4 T10B11.5 spp-3 srj-13 K08D8.2 C30G7.3 W03G1.5 znf-207 pal-1 srh-212 C38C3.8 asic-1 nhr-1 srh-200 str-238 F40H3.6 K08F8.7 F53H4.4 homt-1 ptr-11 F14H12.2
dlat-1 nhr-178 ndua-8 M05B5.3 pgal-1 eva-1 col-69 C25A1.15 plc-4 ptr-21 R12C12.4 srw-12 Y47D3A.5 C41G11.1 Y57G11C.51 C32E8.1 ttr-25 fbxa-12 grd-11 clip-1 sqv-7 ins-23 K05B2.2 cor-1 Y22D7AL.6
rac-2 C18D11.3 srx-48 srx-33 Y4C6A.4 lipl-2 far-7 ubxn-2 clec-105 lipl-7 tbx-43 ari-1.4 C37H5.5 C16C8.9 trpp-12 cfi-1 C16E9.1 F13G3.6 F59C6.16 grd-14 F20D6.5 aqp-8 F41C3.1 F28H1.4 ostb-1
T08D10.3 shk-1 nphp-1 C26D10.7 msp-50 gskl-2 F28A10.5 col-122 nlp-60 K10C8.4 E02A10.3 K03B4.1 T16H12.13 cogc-3 mnm-2 mrpl-11 twk-33 ram-2 rpl-28 C44B7.7 T07F10.3 gln-2 K09C8.9 apn-1 magi-1
C34F11.8 F37H8.2 C15B12.9 srd-70 Y116A8B.4 T05B4.8 R01B10.2 T24D3.2 C14H10.3 tyms-1 str-247 rpac-19 ZK402.1 C38H2.2 W04H10.1 F55G1.1 M04B2.7 K12C11.6 F49C12.6 srlf-29 M60.6 jamp-1 bre-4 clec-65 fntb-1
F58B4.2 lido-16 ddx-17 Y32B12B.1 ufm-1 gldi-4 B0361.11 supr-1 dhhc-14 srh-204 clec-44 pdcd-2 srd-67 T04A6.5 W10G11.17 ssu-2 atg-18 xbp-1 T10F2.5 F54E7.6 Y75B8A.31 ife-2 B0513.6 erd-2.1 laf-1
Y54G2A.42 C17H12.2 Y59E9AR.8 mgl-3 rpl-12 Y51H4A.938 Y51A2B.4 M01G4.1 capg-2 bra-2 cpg-1 clec-254 nhr-182 iglr-1 epg-9 H32K16.2 srp-1 pde-4 Y43F8B.2 snx-1 srw-13 srd-39 pqn-21 cln-3.3 Y50D4B.1
xtr-2 cyp-32B1 dpy-9 lpd-7 Y57G11C.30 mif-4 tbc-1 mcp-1 idhb-1 oig-2 his-32 vps-72 srab-24 bath-39 Y116A8C.33 wago-11 sru-39 cyn-2 K02E11.5 dnj-18 VM106R.1 F22E12.1 gbh-1 F40E3.3 Y37E11AL.4
fhip-1 R02D3.8 F22G12.4 pid-1 hlh-11 ZC155.4 nhr-133 C12D12.1 Y113G7A.16 R10H10.7 C36C5.4 C13G3.1 bca-2 msp-63 H19J13.2 eef-1G puf-8 gbb-1 sde-2 sru-12 T20D4.8 T22C1.11 F37C12.18 ivd-1 bath-44
pgl-2 ZK218.8 H12D21.11 endu-2 nhr-265 B0403.5 C14C11.7 F15H10.8 B0491.6 gmeb-1 R09A8.1 F10G2.2 srw-139 spt-5 sec-11 ubr-5 puf-11 H06H21.8 skp-1 Y39G10AL.1 fut-4 msrp-5 C46C11.3 abf-3 unc-97
ndx-8 ZK1010.5 stg-2 C52E2.2 srbc-23 F54H12.4 ugt-4 Y82E9BR.14 srx-116 R10E8.1 C33G3.5 sad-1 apc-1 fbxl-4 glr-1 F14D2.5 F21F3.4 ceh-22 dao-5 srsx-21 F53G12.8 F46H5.7 F16H6.9 T13C2.3 F41H10.3
Y73F8A.20 srp-3 srw-82 spig-11 T02H6.1 T08B6.4 rbd-1 Y4C6A.1 B0294.3 oatr-1 ell-1 C48B4.9 nac-3 F54E2.1 T27A8.3 ZK507.3 Y46G5A.14 ZC395.4 Y73B6BL.22 T04G9.7 arv-1 C47G2.4 dlc-5 C33D9.8 Y76B12C.3
Y73F8A.1159 ZK112.4 C41D11.4 F32H2.10 R08E5.4 lbp-1 ssq-1 Y46G5A.34 Y43H11AL.1 coh-3 ZC412.4 usp-3 pqn-25 nssp-63 Y54E2A.7 inx-3 Y39B6A.32 Y19D10A.2 ifa-4 tag-266 col-71 his-1 gly-12 M04F3.2 hyl-2
Y102A5C.2 klp-12 lev-11 Y54E2A.8 Y45F10B.8 fbxa-98 ndub-7 W04G5.4 fax-1 str-198 col-137 scrm-7 F44E7.3 gop-1 ZK662.6 C17H11.5 ZK856.14 F38H12.5 math-21 F32D1.11 mltn-7 T01G5.6 B0507.7 fbxb-39 ltah-1.2
Y51H7C.8 F40A3.1 rars-2 prk-2 C02B8.12 abu-3 sulp-1 R08F11.1 srh-48 spd-5 T05B9.2 F48A9.2 srsx-25 C55C3.2 C35A5.10 B0273.1 ets-4 pir-1 T24B8.3 meg-4 dom-3 col-87 F41F3.3 txdc-12.1 Y38F2AR.12
lyst-1 rsy-1 prx-10 str-264 Y55F3AM.21 sra-33 srx-67 abu-1 ztf-9 swsn-3 rps-28 suca-1 R02E4.2 spp-23 Y48G1BL.5 Y54G2A.45 C10B5.1 Y26G10.1 R12C12.8 T19D7.5 mex-3 pqn-74 ech-9 anoh-1 mec-19
wrt-2 ttc-39B sru-36 srv-1 unc-44 srx-36 T27F7.12 F52F12.9 F02E11.3 nep-3 T02G6.7 C18H7.7 fic-1 B0546.4 ngn-1 F39H2.3 F23H11.5 bath-20 T04B8.5 C13A2.3 ZC204.14 lap-2 ptps-1 twk-43 F10E7.11
fbxa-153 Y81G3A.6 Y54E10BR.2 ins-33 R02F11.1 Y39A3A.3 Y57G11B.5 dct-11 ZK112.3 nex-1 str-211 F59A1.11 taf-6.2 M02B7.7 mob-3 sna-2 srh-136 gtnt-25 F48G7.12 Y38H6C.13 C44C10.5 C18H7.10 clec-86 T05H4.11 F16F9.3
F59A6.10 fat-3 PDB1.1 ZK697.1 scav-4 atat-2 math-46 odr-4 srh-41 serp-1.2 chin-1 snx-3 F26A1.14 wht-7 str-64 dzpr-1 K01A2.6 K06H6.1 lmd-1 hsp-16.20 nhr-186 ercc-1 F56F11.1 osm-9 ave-1
btb-10 dolk-1 F54C8.6 srbc-14 jun-1 twk-18 T22F3.8 oig-1 B0261.6 nca-2 fask-1 C52E2.4 nspa-9 T11F9.21 exc-13 C37A5.11 ark-1 sld-2 M151.1 srh-173 Y58A7A.5 K04H8.3 idpb-5 ZK265.7 str-114
F59D12.3 hpr-17 C42C1.6 imp-3 misc-1 srz-24 puf-9 jud-4 F53A9.8 tag-68 ppt-1 Y54G9A.5 srh-137 egg-1 nhx-5 nssp-45 fbxb-106 perm-4 aptf-3 nep-22 hel-1 Y66C5A.1 srz-66 ZC487.1 elo-2
fbxb-72 spp-1 egrh-1 flp-22 nrx-1 gst-20 F56A4.5 C28G1.2 tkt-1 H12I13.1 rpl-11.1 F10E7.6 acbp-8 ZK945.6 tbx-11 T03F7.6 ari-1.1 nid-1 magu-2 cal-2 F57G9.7 nhr-98 npp-5 M70.2 rplp-1
srg-8 R06B10.7 wdr-5.3 algn-10 wago-2 H10E21.4 F27C1.3 C27F2.9 Y59E9AR.10 B0035.18 T03G11.9 npp-15 lhfp-4 D2007.3 Y106G6G.2 T07E3.3 C45G9.11 F31F7.1 K01A2.4 C39E9.12 C16D9.6 E02D9.1 Y56A3A.6 ZC487.2 atf-8
K08H2.7 sel-1 Y71F9AL.11 stam-1 gtnt-29 F58A4.6 srg-13 tba-9 fbxb-78 nurf-1 C03D6.1 sri-60 C53B7.3 lim-8 psd-1 scly-1 cacn-1 Y39B6A.3 Y46G5A.39 srj-37 F20B6.5 sto-6 lgc-56 F29D10.1 mrp-5
Y38E10A.24 F59A1.15 nhr-266 figl-1 unc-57 ZK1248.20 fbxa-29 dhs-31 nlp-16 T26C12.1 K08D12.8 prdm-14 cuti-1 Y71G12B.10 Y62F5A.12 F19B2.5 golg-4 H09F14.1 npr-9 ncl-1 F48E3.6 C01G6.3 ivns-1 tni-4 cysl-1
R04E5.7 unc-75 wip-1 ZC404.16 C37C3.2 chk-1 C01G10.4 ttr-15 cyk-4 clec-48 F43C11.7 znf-622 nhr-270 let-49 ZK1290.5 W02G9.10 msrp-6 C45B2.3 fbxb-81 tba-1 ego-1 ari-2 vps-52 F12A10.1 gpap-1
pals-9 T03D3.5 srj-14 ntl-9 ttr-48 toca-2 pbs-1 F42G4.5 B0035.3 glb-10 unc-17 srd-10 plc-2 K12C11.1 arr-1 C34C12.2 srd-72 F19B10.2 Y47H10A.4 C35D10.7 ttr-28 Y92H12BM.1 nfi-1 Y22D7AL.4 ubh-3
math-18 K02E11.11 sdn-1 K05C4.10 Y37E11AL.3 clec-104 ztf-30 T25B2.4 ptr-20 mrps-35 spg-7 ech-1.1 tat-5 mab-31 rpl-23 plag-15 srbc-32 fdr-1 sumv-1 gly-6 gst-21 F26D11.4 T28B8.3 ptpn-22 lin-15B
lpr-2 gex-5 chil-10 rpc-11 plk-1 T15D6.8 F58F12.1 C49H3.12 upb-1 enol-1 R07C12.4 Y47H9C.12 K07D4.2 C46A5.4 C44C11.6 dmd-6 C34C12.7 atf-2 C47E8.3 rnh-1.0 ceh-19 ZK637.14 col-9 Y71F9AL.9 K07D4.4
F44F4.3 iglr-3 F42A9.7 W01C9.1 npl-4.1 K06B9.4 affl-1 rbg-3 C10C6.13 nhr-285 unc-85 imp-1 ret-1 Y57G7A.2 T23E7.2 vab-3 math-5 ZK892.4 Y71H2AM.12 Y79H2A.12 pcyt-2.1 R05H10.7 tag-273 srx-80 K10C3.4
alh-2 tig-2 hmp-2 F01G12.6 C54D10.3 cdd-1 F46C5.2 ZK1251.3 trpp-9 Y37D8A.4 abts-1 C23H5.12 sptl-2 F18A11.2 T27A10.2 twk-26 F44E5.5 CC8.2 T25G12.11 unc-93 sms-2 W07E11.1 mob-4 irld-57 str-223
sri-2 htas-1 csp-1 acr-12 sri-57 F46C3.6 T06A10.106 C50H11.17 cest-1.1 C32D5.14 pals-1 M04D8.5 F58G1.13 rbbp-5 Y48C3A.18 mfsd-6 srh-215 mig-21 F45D3.4 T09F5.2 unc-68 T25B9.6 plr-1 tba-4 ttr-16
C23G10.7 C55A1.9 ppm-1.A idpc-1 F28E10.5 dgn-3 ule-5 srz-76 B0310.2 C46E10.9 picd-1 F36A4.2 ZK1010.8 F59B2.15 fox-1 F54A3.2 pdhb-1 C34B2.4 Y16B4A.2 txt-4 ipla-2 C48D1.1 F53B3.5 malt-1 C09E7.7
lonp-1 Y54G2A.48 bub-1 F54D12.1 ugt-34 dos-3 kin-9 C14A6.8 H27M09.5 sri-51 bcat-1 vps-45 cpd-2 K05C4.8 nlp-68 srbc-39 srh-283 F35H12.6 zipt-16 glel-1 ser-6 Y73E7A.6 F47B8.4 AH9.4 lido-14
clec-248 rtkn-1 F55A11.7 cnc-3 D2096.11 mgl-2 ceh-75 T23D5.3 K10D2.5 exl-1 F11G11.14 fbxa-59 irg-1 K06A9.2 fbxa-45 glb-24 F22E12.3 drsh-1 K01D12.9 mir-8199 T13G4.1 clec-8 inso-1 F22E5.11 F15D4.5
nhr-157 dnc-6 Y57E12B.4 tbc-8 attf-3 F40G9.9 fbxb-77 frpr-21 srt-26 msp-81 Y24D9A.6 zhp-4 C27A12.4 F55G1.6 F20D6.10 henn-1 unc-108 clic-1 str-188 sipa-1 hpo-33 F55H2.8 fitm-2 gly-19 spo-11
srw-94 Y24D9B.1 C47A10.16 ttb-1 C05D2.8 srh-46 nhr-19 cdh-8 srh-112 R10E4.1 ent-2 str-254 vha-9 npr-15 akap-1 lin-66 F27D4.8 nhr-52 dpy-1 F27D4.4 ZC443.3 pbs-5 rom-4 F44D12.10 nas-30
srd-71 srbc-24 mca-1 F11C7.6 T20B6.1 F57C2.4 chil-28 eng-1 T08A9.13 F39D8.3 dgs-1 atg-16.2 nsph-3.1 Y73C8C.4 srh-277 C10A4.9 mau-8 hsf-2 pll-1 F54H5.3 cdk-11.1 C01G10.10 rpsa-1 mma-1 F22E5.12
C07C7.1 mdt-10 T16G12.1 gst-39 pir-2 acl-3 F35A5.5 C33D9.13 fbxa-201 act-3 F53H4.6 dcar-1 tmed-13 ddr-2 bre-3 T21B4.15 C01B10.7 C30H6.12 szy-2 bus-10 pigm-1 tpan-1 C01G6.4 sre-49 srsx-1
Y116A8C.9 F28G4.2 Y19D10A.16 F14B8.5 msp-56 Y60C6A.2 T15D6.11 ttc-17 sdz-19 nspb-12 sfxn-1.5 Y19D2B.1 srv-9 C47D12.2 nspe-2 cest-35.2 pqn-2 W09G3.6 nspa-6 C44E4.5 gpa-10 K02E11.6 unc-11 K09H11.4 T28A11.17
T04F8.7 mdmh-35 glb-30 spe-11 cyp-29A2 T02H6.10 K07H8.2 Y105C5A.9 Y38F2AL.12 Y75B8A.8 mrpl-13 T23G11.1 Y73F8A.12 adt-1 nhr-18 K02H11.9 srv-25 Y105C5B.23 thum-1 fbxb-79 pha-4 zipt-1 rfl-1 Y71F9AL.1 F46H5.3
str-178 tre-3 Y32B12B.2 pals-24 ZC15.1 Y43F11A.4 C25G4.3 bbs-8 C54G4.7 ZK177.1 cct-5 inx-8 fbxb-52 T22D1.5 W10C8.4 F41E6.5 F53F8.6 math-41 F58B3.6 gpd-1 E01G6.1 F07B7.13 dpy-23 gst-38 pzf-1
twk-48 twk-2 B0554.4 clh-2 sdz-14 W03B1.1 C27F2.7 lgc-38 ptr-3 hrde-1 T03G6.1 grh-1 Y6B3B.1 cls-3 K01A11.3 ddx-52 F47B3.4 msp-65 twk-45 C49C3.8 gbb-2 C39B5.5 hpo-13 hlh-12 rplp-0
srt-18 crn-5 K04E7.1 his-31 sam-4 acd-2 pch-2 F43G6.16 C32B5.6 pals-17 nsph-4.1 cup-5 F23D12.4 npr-45 rsp-6 swan-2 kin-35 Y39G10AR.11 ZK380.4 Y39A3A.2 sosi-1 fncm-1 zhit-2 tag-51 Y19D2B.2
C52B9.10 odr-7 din-1 R151.8 Y76B12C.4 arx-1 cubn-1 baf-1 W06A7.4 dlst-1 acl-8 F07D3.3 F55G7.5 ldb-1 srx-59 dhhc-7 Y60A3A.25 Y51A2B.9 evl-18 mrps-31 epg-5 mlt-7 Y105C5B.9 Y27F2A.10 C03C11.1
srh-293 srsx-15 T22D1.6 T05C12.8 F01G10.10 jbts-14 K09C8.7 fipr-12 Y11D7A.7 K09H9.8 T02G6.6 hen-1 snpc-3.1 M7.12 C14A4.13 sra-25 F43C11.6 F37A4.4 nsph-3.2 daf-25 clc-32 nssp-51 daf-18 tub-2 K07D4.5
srw-42 B0403.3 sri-47 AH10.4 F27B3.8 F10G8.9 cah-6 gpa-8 col-170 rnr-1 srh-245 hpo-28 F44E7.5 F56A4.3 best-16 dro-1 ric-7 C07B5.8 Y46C8AL.11 Y104H12D.2 Y51A2B.5 F58F6.3 suox-1 R07B7.2 era-1
F56A4.12 ska-1 F56A8.8 pes-1 F09C6.12 F09B12.3 tdc-1 cebp-2 F22D3.5 C47E12.2 smf-1 cdk-2 dur-1 C08F1.11 lys-7 ceh-82 srh-32 F15H10.10 C25A8.5 Y75B8A.28 C32F10.8 gst-13 mig-14 F40G12.11 ZC247.2
H02F09.3 itr-1 srxa-9 C13A2.11 F47F2.1 F59H6.2 cab-1 C52B11.4 Y57A10C.8 popl-4 elf-1 dnj-7 isp-1 srh-183 sdhb-1 D1025.10 sng-1 fbxl-5 F13G3.7 ZC204.17 dct-10 let-23 nhr-120 cyp-14A5 AC8.7
K06C4.7 mpst-2 F13G3.10 fbxa-61 ain-2 zyg-8 rmd-5 hmg-11 F53C11.4 pssy-1 osm-8 F26E4.2 R107.5 F40G12.9 srz-38 srw-57 C45G9.10 mrps-18A R07D5.2 C05C9.2 got-1.1 srt-70 Y51A2B.6 C47D12.5 perm-2
abhd-14 K07C11.10 msp-57 srh-220 fbxa-197 srv-7 R06B10.2 F11D11.6 nhr-251 B0250.18 rps-3 str-3 ZK697.8 aex-5 C03H5.5 srbc-79 F56A6.5 K02F3.2 sdha-2 tre-5 syd-9 pugs-3 col-55 cct-4 mrps-17
sri-28 gop-2 nsph-4.2 M28.8 C18H7.5 nefr-1 Y57A10C.1 nhr-193 ceh-2 sdz-36 asm-2 spig-7 eif-2Bgamma dpyd-1 egl-36 flap-1 F12F6.17 F43H9.4 K01A12.3 Y49F6B.2 F59B10.3 C35D10.6 gck-3 C30F12.5 ZK1127.4
mlk-1 ampd-1 let-413 sth-1 cmk-1 K01D12.8 fbxa-116 prkl-1 asic-2 F11A5.16 lon-3 msp-142 ZK994.1 crb-1 C07G1.7 tos-1 C50F4.6 hot-3 K04F1.1 T05C1.1 lotr-1 F54E2.5 cyp-31A2 nst-1 pcdr-1
Y71G12B.13 gcy-35 gst-36 gcy-5 ubxn-4 Y48G1A.2 nssp-65 madf-9 C05C9.3 C02F5.2 apb-1 aqp-11 srw-111 str-32 F09C8.2 msp-76 C50E3.12 dbd-8 Y39A1A.22 C36B1.13 abu-10 R08C7.1 parp-1 toe-2 unc-42
pqn-54 W09C3.3 fbxb-6 K02D10.3 rnp-3 srw-99 ugt-65 srz-91 selt-1.2 fbxa-196 zmp-1 sdz-15 pqn-42 C34B4.4 unc-98 ZC449.4 C50B6.9 nspb-9 F53A2.3 T02E1.7 str-125 cul-1 ZK1290.14 srab-4 C30E1.3
R09E10.6 ZK1067.3 R04B5.11 grl-29 F42G2.7 T06C12.14 spe-9 Y37H2A.18 mans-2 mff-1 F48F7.3 B0554.7 T02G6.4 acdh-9 C12D8.20 W02D7.9 apa-2 cut-2 cki-1 Y57G11B.3 hil-5 C36B7.8 C17E7.9 ttx-3 B0205.14
F55G11.7 K12H4.5 C15B12.1 cest-32 inx-5 Y62F5A.10 F43C11.5 npp-27 gst-43 Y43F8B.14 W02H5.10 Y39A1A.18 fbxa-51 Y51H7C.10 nlp-82 F08C6.5 T19D12.5 mif-3 D2005.3 F19B2.6 lbp-9 pqn-48 flp-9 W09B7.3 parg-1
spe-44 Y71F9B.14 npp-4 srd-19 R03G8.4 srm-1 F58H1.5 nhr-125 srj-29 F44E5.15 mrp-6 T09F5.1 C01A2.4 tag-290 vab-8 lev-1 ufd-3 ttll-11 ZK470.6 sinh-1 tatn-1 cox-15 C46H3.3 F47F2.2 sra-7
saeg-1 unc-104 msd-4 mrpl-44 acr-24 elo-6 cya-1 K08D8.5 Y25C1A.6 C07G3.10 tag-294 srh-179 npr-24 pqn-41 ser-4 F20A1.6 fbxa-57 F57B1.1 B0228.1 Y38H6C.4 dec-7 str-226 alg-3 Y47D3A.32 daf-5
srh-80 ZK686.2 T21C9.13 F07A11.5 cdc-25.1 ZC15.3 npr-39 snb-6 panl-3 F30A10.9 irld-16 pdi-3 syp-2 F56D6.12 sre-39 ucr-2.1 C27D6.11 cox-5B rpc-1 nlp-11 phf-32 clec-216 ptr-6 gst-32 cepr-104.3
nhr-207 erl-1 cyp-33D3 F49H12.7 C08F8.2 hst-3.2 spp-16 F35E12.9 pkc-2 fos-1 Y53F4B.24 sre-3 C35A11.3 sri-39 W05H12.4 fbxb-59 clec-266 F53A9.6 inx-12 fbxb-62 C56G3.2 hcp-1 acy-2 sqv-8 mys-2
dapk-1 F37B12.3 srbc-71 F27E5.3 fbxa-169 ins-27 nhr-42 R11E3.2 C28H8.5 C09D4.6 K10D2.8 msp-40 T10G3.1 tsp-15 math-33 mrpl-51 zipt-9 F21C10.3 rps-13 T01H3.5 Y61B8A.6 F46G11.2 C30B5.6 R12G8.1 C17H12.8
Y71F9AL.10 vap-1 bir-1 psa-3 F54D11.4 ssq-3 madd-2 C26B2.7 C05G5.3 inx-11 F30A10.13 Y47D3A.20 lgc-51 C31H5.5 sir-2.3 Y70C5A.4 fbxa-22 K07H8.12 mrps-14 miz-1 Y53C12B.7 F17C8.9 fbxl-1 K01D12.10 cng-2
K10D11.3 nhr-27 bath-24 Y48G1C.6 F16B4.5 cks-1 C16D2.3 efsc-1 sdz-35 rga-4 Y54E10BL.1 unc-79 pals-2 gei-6 mltn-11 srx-97 cest-13 F10B5.2 R13A1.1 hmg-12 srbc-26 hsp-70 T22F7.3 brf-1 M57.2
phy-3 Y43F8C.23 pygo-1 haf-6 hil-4 H12D21.9 F28A10.1 uaf-2 F40B5.2 F41C3.8 F59C6.3 nas-10 dnj-8 W06A7.2 ZK809.9 fbxb-116 gpa-4 cul-4 cpg-7 chil-1 tmc-1 F35G12.7 F13D11.4 clec-136 flp-3
eas-1 nhr-43 T13H5.1 K01C8.2 twk-1 piit-1 C17G1.2 F18A11.3 Y51H4A.6 rbm-3.1 coh-1 srw-35 gsa-1 K09F6.9 srsx-11 cec-3 aakg-1 H18N23.2 shw-1 Y54F10AR.1 str-161 C32E12.4 col-124 K02D10.4 taf-4
cnc-5 K09H9.9 T23E7.6 del-6 wdr-62 trr-1 srh-40 F46F5.16 C54F6.16 Y38C1AA.7 W01F3.2 cyb-2.1 Y105C5A.10 F49D11.3 oma-1 C37C3.12 srh-72 clec-1 K10C9.1 sqv-1 clec-129 T28F3.5 F32D1.3 Y116A8C.24 B0513.4
Y75B12A.2 F58F12.3 C11H1.7 mrps-12 Y61A9LA.7 pab-2 srx-58 pcs-1 fbxc-24 Y51F10.4 C50H2.4 srg-28 gsp-1 F49E10.2 CD4.11 cest-35.1 F13E9.13 clec-9 madf-11 serp-1.1 rexd-1 C09B8.4 rbc-2 K09C6.6 srw-10
scav-6 W08F4.3 npr-25 Y43F8C.3 C26B9.3 Y49E10.18 ZK218.3 hpo-11 nep-17 clc-17 T27A1.1 osm-3 sec-23 clec-191 W03D8.3 nhr-165 prp-6 inos-1 C49G9.2 dbd-7 M162.7 nhr-129 nars-2 pals-22 Y47G7B.2
sre-53 W03C9.5 C01B10.9 ears-2 ceh-45 srbc-17 F58G1.2 R102.6 tsp-19 his-53 hsp-43 str-40 F01D5.2 F49E2.2 F42C5.5 W03B1.3 ZK39.10 glh-2 Y116A8A.6 set-20 F44F4.9 gst-44 W07G4.5 ZK484.7 C01H6.8
Y38H6C.18 erd-2.2 Y39E4B.11 nhr-92 F47B8.2 T04A11.4 hrg-6 F23F1.4 C13B4.1 C01C4.2 ced-9 cle-1 C09G12.17 T08G5.9 K10D11.5 M03F4.4 dyc-1 tyr-2 hch-1 skr-14 prp-21 vit-5 ppfr-1 Y32G9A.13 mrpl-28
znf-593 lrx-1 F54H12.7 Y38E10A.22 srh-265 lst-5 K10C9.4 F41E7.9 Y55B1BL.1 clec-263 C18F10.9 cror-2 mps-3 Y65B4BL.6 W03A5.1 col-94 F38B7.10 Y116A8C.38 B0294.1 apy-1 ttr-24 B0244.11 srbc-34 W04E12.9 ref-2
Y7A5A.3 ttr-55 ZC412.10 bop-1 ndx-4 T19C4.5 cpna-1 C06C3.4 srt-56 ada-2 srx-115 F46A8.8 sds-22 T28A11.5 lfi-1 tcer-1 R02D5.3 eor-2 nab-1 ppm-2 fubl-3 set-33 F21H7.5 clec-206 srw-33
T08D10.5 tag-96 flh-1 str-63 erp-44.1 snf-8 F36G3.2 clec-244 btb-1 bgnt-1.7 fbxa-16 dmsr-15 F17A9.5 etfa-1 R03H10.5 AC8.10 nssp-1 K04C2.8 F58F6.6 T24D5.1 rap-3 him-6 C16E9.2 trp-4 spsb-1
ptr-19 hasp-2 Y39E4B.6 C29G2.1 cey-2 lin-54 sec-61.B clec-187 F44A6.5 txt-18 C33F10.8 T11G6.4 F21F3.7 soc-3 ehs-1 lir-3 Y46B2A.3 Y55B1AR.4 otpl-5 hmg-5 T23B5.3 C16D6.1 pqn-20 K09H9.1 C56E6.4
szy-20 C44C10.3 amn-1 pid-4 abts-2 glit-1 Y73F8A.26 C49C8.2 srh-122 dhs-28 Y52B11B.1 C31B8.16 glb-32 B0252.1 zen-4 eat-20 T10B5.4 F21D5.3 Y57A10A.29 nhr-25 fipr-7 D1054.3 nnt-1 D1086.9 ddx-46
tfg-1 R06C1.4 C25A11.10 erfa-3 plst-1 lim-9 ZK593.2 F18E3.12 T06D8.10 ZK899.6 glr-3 F42C5.4 col-54 klp-16 pak-2 Y37F4.7 nipi-3 C24F3.2 C51E3.6 C02B10.6 F07A11.1 cec-7 ncx-5 T28F4.6 zig-11
nhr-214 pabp-2 Y32H12A.6 pcyt-1 lam-2 acr-2 zig-5 oac-5 ceh-43 R144.11 sru-8 osm-6 sdha-1 C36B7.5 unc-61 uroc-1 Y106G6H.6 W04E12.2 cul-3 dpf-3 Y71G12B.3 tbx-38 nhr-287 ani-2 ttr-7
ZK899.1 clec-26 srh-246 F43C11.11 str-165 D2092.4 col-169 cyk-7 marc-2 sorf-1 T23B3.2 latd-1 F17C8.7 grl-6 ZK1098.6 C33G3.4 exp-2 D2005.6 Y59H11AR.3 T16G1.18
